polyamine biosynthetic process
Xenopus tropicalis, Gene Ontology annotations

The chemical reactions and pathways resulting in the formation of polyamines, any organic compound containing two or more amino groups.

Identifier: GO:0006596
Synonyms: polyamine anabolism; polyamine biosynthesis; polyamine formation; polyamine synthesis
Parent terms: is a polyamine metabolic process; is a biogenic amine biosynthetic process
Child terms with annotated genes: spermine biosynthetic process (2); spermidine biosynthetic process (2); putrescine biosynthetic process (7)
Aspect: biological process
Evidence codes: IEA electronic annotation

Genes annotated directly: acts upstream of or within, IEA (7):
- sms (spermine synthase)
- LOC100498433 (ornithine decarboxylase-like)
- azin2 (antizyme inhibitor 2)
- srm (spermidine synthase)
- azin1 (antizyme inhibitor 1)
- odc1 (ornithine decarboxylase 1)
- LOC100498594 (ornithine decarboxylase)

Further genes annotated to more specific terms (3):
amd1 agmat agmat.2
